Hippotragus niger: curated Gene Ontology annotations
Source: UniProt-GOA
Evidence codes: ISS sequence or structural similarity

mitochondrial inner membrane (cellular component, GO:0005743)
- MT-CYB (Cytochrome b): located in, ISS
